# GOBP_G_PROTEIN_COUPLED_PURINERGIC_NUCLEOTIDE_RECEPTOR_SIGNALING_PATHWAY

Organism: Mus musculus
Source: MSigDB 2026.2.Mm, GO biological process

G protein-coupled purinergic nucleotide receptor signaling pathway

Members (12):
Ptafr, P2ry14, P2ry2, Adora1, Gpr171, Gpr87, Gpr34, P2ry12, P2ry13, P2ry6, P2ry1, P2ry4

Exact source: GO:0035589
